Organism: Homo sapiens
Source: Gene Ontology annotations
Aspect: biological process
Evidence codes: IDA direct assay; IMP mutant phenotype

Genes annotated directly (3):
- FGF19 (fibroblast growth factor 19): involved in, IDA PMID:12815072
- MIR33A (microRNA 33a): involved in, IDA (occurs in liver) PMID:23536474
- PROX1 (prospero homeobox 1): involved in, IMP PMID:16488887

GO term: negative regulation of bile acid biosynthetic process
Any process that stops, prevents, or reduces the frequency, rate or extent of the chemical reactions and pathways resulting in the formation of bile acids.
Identifier: GO:0070858
Synonyms: down regulation of bile acid biosynthetic process; down-regulation of bile acid biosynthetic process; downregulation of bile acid biosynthetic process; negative regulation of bile acid anabolism; negative regulation of bile acid biosynthesis; negative regulation of bile acid formation
Parent terms: is a negative regulation of steroid biosynthetic process; is a negative regulation of small molecule metabolic process; is a regulation of bile acid biosynthetic process
Regulates: negatively regulates bile acid biosynthetic process
